# PIP5K1A (phosphatidylinositol-4-phosphate 5-kinase type 1 alpha)

Organism: Homo sapiens
Source: KEA3, mentha library
Content: binding partners from mentha

Interacting proteins (44):
- ITGB1BP2 (integrin subunit beta 1 binding protein 2)
- GPC3 (glypican 3)
- NXF1 (nuclear RNA export factor 1)
- ZSCAN31 (zinc finger and SCAN domain containing 31)
- PIP5KL1 (phosphatidylinositol-4-phosphate 5-kinase like 1)
- PRKCA (protein kinase C alpha)
- CAMK2D (calcium/calmodulin dependent protein kinase II delta)
- CCDC97 (coiled-coil domain containing 97)
- FLNC (filamin C)
- ZC3H18 (zinc finger CCCH-type containing 18)
- TGFBR3 (transforming growth factor beta receptor 3)
- HECW2 (HECT, C2 and WW domain containing E3 ubiquitin protein ligase 2)
- NRXN3 (neurexin 3)
- KCTD17 (potassium channel tetramerization domain containing 17)
- SKAP1 (src kinase associated phosphoprotein 1)
- AHCYL2 (adenosylhomocysteinase like 2)
- KBTBD7 (kelch repeat and BTB domain containing 7)
- CSNK1A1 (casein kinase 1 alpha 1)
- PIP4K2A (phosphatidylinositol-5-phosphate 4-kinase type 2 alpha)
- RHOU (ras homolog family member U)
- CENPB (centromere protein B)
- IMPDH1 (inosine monophosphate dehydrogenase 1)
- RPL10 (ribosomal protein L10)
- PFDN2 (prefoldin subunit 2)
- DCAF5 (DDB1 and CUL4 associated factor 5)
- APP (amyloid beta precursor protein)
- PIP5K1C (phosphatidylinositol-4-phosphate 5-kinase type 1 gamma)
- HTATSF1 (HIV-1 Tat specific factor 1)
- KSR1 (kinase suppressor of ras 1)
- RAD21 (RAD21 cohesin complex component)
- PELP1 (proline, glutamate and leucine rich protein 1)
- RABGGTB (Rab geranylgeranyltransferase subunit beta)
- MOV10 (Mov10 RNA helicase)
- STAG2 (STAG2 cohesin complex component)
- GFOD1 (Gfo/Idh/MocA-like oxidoreductase domain containing 1)
- CADPS (calcium dependent secretion activator)
- MYH9 (myosin heavy chain 9)
- TRIM41 (tripartite motif containing 41)
- KLHDC3 (kelch domain containing 3)
- ARL14 (ARF like GTPase 14)
- SIRT1 (sirtuin 1)
- ARIH1 (ariadne RBR E3 ubiquitin protein ligase 1)
- GPR156 (G protein-coupled receptor 156)
- NRP1 (neuropilin 1)
